Phenotype: amplitude of sinusoidal movement increased
Species: Caenorhabditis elegans
Database: WormBase phenotype annotations
Description: Animals exhibit an increase in the extent of a vibratory movement (as a worm bend) measured from the mean position to an extreme position compared to control.
Identifier: WBPhenotype:0002328
Synonyms: amplitude of body bends increased
Parent terms: is a amplitude of sinusoidal movement variant

Genes whose perturbation gives this phenotype (54):
- lev-1 (Acetylcholine receptor subunit beta-type lev-1): (allele) WBPaper00043908
- npr-7 (G-protein coupled receptors family 1 profile domain-containing protein): (allele) WBPaper00043908
- flp-19 (WANQVRF-amide): (allele) WBPaper00043908
- flp-3 (TPLGTMRF-amide): (allele) WBPaper00043908
- gpa-5 (Guanine nucleotide-binding protein alpha-5 subunit): (allele) WBPaper00043908
- gpa-11 (Guanine nucleotide-binding protein alpha-11 subunit): (allele) WBPaper00043908
- tph-1 (Biopterin-dependent aromatic amino acid hydroxylase family profile domain-containing protein): (allele) WBPaper00043908
- T19C4.17 (ncRNA): (allele) WBPaper00043908
- syg-1 (Ig-like domain-containing protein;Synaptogenesis protein syg-1): (allele) WBPaper00043908
- gpa-7 (Guanine nucleotide-binding protein alpha-7 subunit): (allele) WBPaper00043908
- flp-11 (SPLDEEDFAPESPLQ-amide): (allele) WBPaper00043908
- unc-8 (Degenerin unc-8): (allele) WBPaper00043908
- ser-6 (G-protein coupled receptors family 1 profile domain-containing protein): (allele) WBPaper00043908
- flp-6 (QQDSEVEREMM): (allele) WBPaper00043908
- acr-2 (Acetylcholine receptor subunit beta-type acr-2): (allele) WBPaper00043908
- mod-1 (Serotonin-gated chloride channel mod-1): (allele) WBPaper00043908
- gpa-4 (Guanine nucleotide-binding protein alpha-4 subunit): (allele) WBPaper00043908
- acr-10 (AcetylCholine Receptor): (allele) WBPaper00043908
- ZK1290.18 (ncRNA): (allele) WBPaper00043908
- unc-115 (Actin-binding lim zn-finger protein limatin involved in axon guidance): (allele) WBPaper00043908
- gpa-6 (Guanine nucleotide-binding protein alpha-6 subunit): (allele) WBPaper00043908
- gpa-8 (Guanine nucleotide-binding protein alpha-8 subunit): (allele) WBPaper00043908
- nlp-8 (SFDRMGGTEFGLM): (allele) WBPaper00043908
- syg-2 (Nephrin;Synaptogenesis protein syg-2): (allele) WBPaper00043908
- T19C4.t1 (tRNA-Leu): (allele) WBPaper00043908
- egl-20 (Protein Wnt): (allele) WBPaper00043908
- T19A6.1 (PQ-loop repeat-containing protein 1): (allele) WBPaper00043908
- del-7 (Acid-sensing ion channel 1-like): (allele) WBPaper00043908
- asp-9 (Peptidase A1 domain-containing protein): (allele) WBPaper00043908
- gpa-9 (Guanine nucleotide-binding protein alpha-9 subunit): (allele) WBPaper00043908
- basl-1 (Aromatic-L-amino-acid decarboxylase): (allele) WBPaper00043908
- ser-5 (G-protein coupled receptors family 1 profile domain-containing protein): (allele) WBPaper00043908
- gpa-1 (Guanine nucleotide-binding protein alpha-1 subunit): (allele) WBPaper00043908
- T19C4.5 (GLOBIN domain-containing protein): (allele) WBPaper00043908
- T19C4.12 (ncRNA): (allele) WBPaper00043908
- egg-5 (Inactive protein-tyrosine phosphatase egg-5): (allele) WBPaper00043908
- trpl-2 (Ion_trans domain-containing protein): (allele) WBPaper00043908
- npr-2 (G-protein coupled receptors family 1 profile domain-containing protein): (allele) WBPaper00043908
- nlp-18 (Neuropeptide-Like Protein): (allele) WBPaper00043908
- unc-29 (Acetylcholine receptor subunit beta-type unc-29): (allele) WBPaper00043908
- K11G12.9 (ncRNA): (allele) WBPaper00043908
- daf-5 (Ski protein homolog): (allele) WBPaper00043908
- W07E11.1 (glutamate synthase (NADH)): (allele) WBPaper00043908
- jnk-1 (Stress-activated protein kinase jnk-1): (allele) WBPaper00043908
- ins-11 (B-chain-like peptide): (allele) WBPaper00043908
- unc-77 (Sodium leak channel NALCN): (allele) WBPaper00043908
- bas-1 (Aromatic-L-amino-acid decarboxylase): (allele) WBPaper00043908
- unc-37 (Transcription factor unc-37): (allele) WBPaper00043908
- zyg-9 (Zygote defective protein 9): (allele) WBPaper00043908
- T19C4.19 (ncRNA): (allele) WBPaper00043908
- gly-2 (Alpha-1,6-mannosylglycoprotein 6-beta-N-acetylglucosaminyltransferase): (allele) WBPaper00043908
- snf-11 (Transporter): (allele) WBPaper00043908
- egas-2 (EGF-like domain-containing protein): (allele) WBPaper00043908
- ser-1 (G-protein coupled receptors family 1 profile domain-containing protein): (allele) WBPaper00043908
